# inviable swollen elongated cell with enlarged nucleus upon entry into stationary phase

Organism: Schizosaccharomyces pombe
Source: PomBase single-locus phenotype annotations

A cell morphology phenotype in which a vegetative cell is inviable, is swollen, is elongated, and in which the nucleus is larger than normal, when the cell is in a culture entering stationary phase. In a swollen cell, both length and diameter may be greater than normal, although the cell is only considered elongated if the length:diameter ratio is also greater than normal.

Genes whose perturbation gives this phenotype (6):
- ade7 (phosphoribosylaminoimidazolesuccinocarboxamide synthase): ade7-L465 (unknown, Not assayed or wild type, microscopy) PMID:2743431
- ade4 (amidophosphoribosyltransferase Ade4): ade4- (unknown, Not assayed or wild type, microscopy) PMID:2743431
- ade5 (phosphoribosylglycinamide formyltransferase): ade5- (unknown, Not assayed or wild type, microscopy) PMID:2743431
- ade8 (adenylosuccinate lyase Ade8): ade8- (unknown, Not assayed or wild type, microscopy) PMID:2743431
- ade10 (bifunctional IMP cyclohydrolase/phosphoribosylaminoimidazolecarboxamideformyltransferase): ade10- (unknown, Not assayed or wild type, Other) PMID:2743431
- ade6 (phosphoribosylaminoimidazole carboxylase Ade6): ade6-M210 (amino_acid_mutation, Not assayed or wild type, microscopy) PMID:2743431

Identifier: FYPO:0002728
Synonyms: lethal; swollen elongated cell with enlarged nucleus upon entry into stationary phase
Parent terms: is a inviable swollen elongated cell with enlarged nucleus
